# PD139249

Organism: Homo sapiens
Source: Probes & Drugs

Targets (4):
- MURD: covalent
- CAVIN4 (caveolae associated protein 4): covalent
- MURE: covalent
- MURB: covalent
